GO term: phosphoenolpyruvate carboxykinase (ATP) activity
Species: Escherichia coli K-12
Database: Gene Ontology annotations
Description: Catalysis of the reaction: ATP + oxaloacetate = ADP + CO2 + H+ + phosphoenolpyruvate.
Identifier: GO:0004612
Parent terms: is a phosphoenolpyruvate carboxykinase activity
Aspect: molecular function
Evidence codes: IBA biological aspect of ancestor; IDA direct assay; IEA electronic annotation

Genes annotated directly (1):
- pck (phosphoenolpyruvate carboxykinase (ATP)): enables, IDA PMID:6986370; IEA; IBA
